Disease: nephrotic syndrome
Species: Rattus norvegicus
Database: Rat Genome Database disease ontology annotations
Description: A nephrosis characterized by marked increase in glomerular protein permeability resulting in marked elevation of urine protein levels, hypoalbuminemia, hyperlipidemia, and hypercoagulability.
Identifier: DOID:1184
Synonyms: Nephrotic Syndromes
Parent terms: is a syndrome; is a nephrosis
Child terms with annotated genes: Schimke immuno-osseous dysplasia (1); Pierson syndrome (3); lipoid nephrosis (6); familial nephrotic syndrome (47); Cystinosis, Late-Onset Juvenile or Adolescent Nephropathic Type (1); Junctional Epidermolysis Bullosa 7, with Interstitial Lung Disease and Nephrotic Syndrome (1); Cataracts, Hearing Impairment, Nephrotic Syndrome, and Enterocolitis (1); Diffuse Mesangial Sclerosis (4)
Evidence codes: IAGP association of genotype and phenotype; IDA direct assay; IEP expression pattern; IMP mutant phenotype; ISO sequence orthology; ISS sequence or structural similarity

Genes annotated directly (111):
- Cfl1 (cofilin 1): treatment, IEP PMID:24737737
- Pla2g7 (phospholipase A2 group VII): IEP PMID:8692015; ISO PMID:15292677
- Il5 (interleukin 5): ISO PMID:22665336
- Scnn1a (sodium channel epithelial 1 subunit alpha): IAGP PMID:15075188; IEP PMID:16189294
- Arhgdia (Rho GDP dissociation inhibitor alpha): ISS from MouseDO
- Lama5 (laminin subunit alpha 5): ISO from ClinVar PMID:25741868
- Il1b (interleukin 1 beta): IEP PMID:21359962; ISO PMID:21103916 | severity, ISO PMID:14760799
- Trpc6 (transient receptor potential cation channel, subfamily C, member 6): ISO from ClinVar PMID:15879175
- Tfpi (tissue factor pathway inhibitor): ISO PMID:22319062
- Hadhb (hydroxyacyl-CoA dehydrogenase trifunctional multienzyme complex subunit beta): ISO from ClinVar PMID:25741868
- Ttc21b (tetratricopeptide repeat domain 21B): ISO from ClinVar PMID:25741868
- Dgat1 (diacylglycerol O-acyltransferase 1): IEP PMID:15200432
- Nup93 (nucleoporin 93): ISO from ClinVar PMID:25741868
- Itsn2 (intersectin 2): ISS from MouseDO
- Apoa1 (apolipoprotein A1): IEP PMID:18614621
- Crb2 (crumbs cell polarity complex component 2): ISO from ClinVar PMID:15851977
- Pkd1 (polycystin 1, transient receptor potential channel interacting): ISO from ClinVar PMID:25741868
- Gpc5 (glypican 5): ISO from CTD PMID:21441931
- Cnksr2 (connector enhancer of kinase suppressor of Ras 2): ISO from ClinVar PMID:25741868
- Col4a1 (collagen type IV alpha 1 chain): ISO from CTD PMID:1281619
- Soat2 (sterol O-acyltransferase 2): IEP PMID:11967026
- Apoc2 (apolipoprotein C2): ISO PMID:8366982
- Acat1 (acetyl-CoA acetyltransferase 1): IEP PMID:19147991
- Bglap (bone gamma-carboxyglutamate protein): ISO PMID:22989431
- Scnn1b (sodium channel epithelial 1 subunit beta): IAGP PMID:15075188; IEP PMID:16189294
- Serpine1 (serpin family E member 1): ISO from CTD PMID:17513194
- Ctsl (cathepsin L): IEP PMID:15197181
- Cd2 (Cd2 molecule): ISO from CTD PMID:2465858
- Kank4 (KN motif and ankyrin repeat domains 4): ISO from ClinVar PMID:25741868
- Ddc (dopa decarboxylase): IEP PMID:16204272
- Smad1 (SMAD family member 1): IEP PMID:17803470
- Itga3 (integrin subunit alpha 3): ISO from ClinVar PMID:29127259
- Pdss2 (decaprenyl diphosphate synthase subunit 2): ISO from ClinVar PMID:17186472
- Slc35f1 (solute carrier family 35, member F1): ISO from ClinVar PMID:29127259
- Gpam (glycerol-3-phosphate acyltransferase, mitochondrial): IEP PMID:18614621
- RT1-Db1 (RT1 class II, locus Db1): ISO from CTD PMID:11095018
- Il1rn (interleukin 1 receptor antagonist): ISO PMID:14758530
- Apoc3 (apolipoprotein C3): ISO PMID:8366982
- Wt1 (WT1 transcription factor): ISO from ClinVar PMID:10094551
- Gpx3 (glutathione peroxidase 3): IEP PMID:20685819; ISO PMID:12824952; ISO PMID:20685819
- Tbc1d8b (TBC1 domain family member 8B): ISO from ClinVar PMID:25741868
- Cpb2 (carboxypeptidase B2): ISO PMID:12439147
- A2m (alpha-2-macroglobulin): IEP PMID:9453001; ISO from CTD PMID:11304663
- Tnfrsf11b (TNF receptor superfamily member 11B): ISO PMID:22989431
- Dhtkd1 (dehydrogenase E1 and transketolase domain containing 1): ISO from ClinVar PMID:28492532
- Ace (angiotensin I converting enzyme): IDA PMID:2175683 | treatment, IMP PMID:15942045
- Alb (albumin): ISO from CTD PMID:1556257; ISO PMID:22203175
- Col4a5 (collagen type IV alpha 5 chain): ISO from ClinVar PMID:15044104
- Coq2 (coenzyme Q2, polyprenyltransferase): ISO from ClinVar PMID:17855635
- Ptgs2 (prostaglandin-endoperoxide synthase 2): IMP PMID:19194550
- Hsd11b2 (hydroxysteroid 11-beta dehydrogenase 2): ISO from CTD PMID:15199296
- Serpinc1 (serpin family C member 1): IEP PMID:7532794; ISO from CTD PMID:11304663 | disease progression, ISO PMID:8979144
- Col4a4 (collagen type IV alpha 4 chain): ISO from ClinVar PMID:25741868
- Ednra (endothelin receptor type A): IEP PMID:12972712
- Gpx1 (glutathione peroxidase 1): IEP PMID:20685819
- Il2 (interleukin 2): ISO from CTD PMID:19242727
- Lipc (lipase C, hepatic type): IDA PMID:9186885
- Vldlr (very low density lipoprotein receptor): IEP PMID:9186864
- Epo (erythropoietin): treatment, ISO PMID:23128049
- Scnn1g (sodium channel epithelial 1 subunit gamma): IEP PMID:16189294
- Alox5 (arachidonate 5-lipoxygenase): IMP PMID:19194550
- Mpv17 (mitochondrial inner membrane protein MPV17): ISS from MouseDO
- Fat1 (FAT atypical cadherin 1): ISO from ClinVar PMID:25741868; ISS from MouseDO
- Itsn1 (intersectin 1): ISO from ClinVar PMID:25741868
- Clcn5 (Cl-/H+ antiporter 5): ISO from ClinVar PMID:15086899
- Il4 (interleukin 4): treatment, IEP PMID:24812565
- Guca2b (guanylate cyclase activator 2B): ISO from CTD PMID:15780094
- Avil (advillin): ISO from ClinVar PMID:25741868
- Col1a1 (collagen type I alpha 1 chain): ISO from CTD PMID:1281619
- Tf (transferrin): ISO from CTD PMID:17178036
- Col4a2 (collagen type IV alpha 2 chain): ISO from CTD PMID:1281619
- Foxd2 (forkhead box D2): ISO from ClinVar PMID:25741868
- Ppargc1a (PPARG coactivator 1 alpha): IEP PMID:22874759
- Synpo (synaptopodin): ISO from ClinVar PMID:25741868
- Nphs2 (NPHS2 stomatin family member, podocin): ISO from ClinVar PMID:10742096; ISO from CTD PMID:16898497; ISS from MouseDO | treatment, IEP PMID:15942045
- Nfkbia (NFKB inhibitor alpha): exacerbates, ISO PMID:17441336
- F3 (coagulation factor III, tissue factor): ISO from CTD PMID:17513194
- Jak2 (Janus kinase 2): ISO PMID:17823504
- Ece1 (endothelin converting enzyme 1): IEP PMID:12972712
- Smarcal1 (SNF2 related chromatin remodeling annealing helicase 1): ISO from ClinVar PMID:11799392
- Fgf2 (fibroblast growth factor 2): ISO from CTD PMID:21441931
- Tns2 (tensin 2): ISO from ClinVar PMID:25741868
- Anln (anillin, actin binding protein): ISO from ClinVar PMID:28492532
- Kcnj1 (potassium inwardly-rectifying channel, subfamily J, member 1): IEP PMID:21606114
- Apob (apolipoprotein B): IEP PMID:11135070
- Nphs1 (NPHS1 adhesion molecule, nephrin): ISO PMID:22493483; ISS from MouseDO | treatment, IEP PMID:15942045
- Nck1 (NCK adaptor protein 1): ISO from CTD PMID:19443634
- Myh9 (myosin, heavy chain 9): ISO from ClinVar PMID:24033266
- Igfals (insulin-like growth factor binding protein, acid labile subunit): ISO PMID:11248742
- Apoe (apolipoprotein E): ISO from ClinVar PMID:10432380; ISO PMID:2381443
- Itgb4 (integrin subunit beta 4): ISO from ClinVar PMID:25741868
- Nr3c1 (nuclear receptor subfamily 3, group C, member 1): treatment, ISO PMID:15833166
- Plce1 (phospholipase C, epsilon 1): ISO from ClinVar PMID:25741868 | onset, ISO PMID:17086182
- Myo1e (myosin IE): ISO from ClinVar PMID:25741868
- Tnfrsf13b (TNF receptor superfamily member 13B): ISO from ClinVar PMID:16007086
- Cubn (cubilin): ISO from ClinVar PMID:25741868
- Gp1ba (glycoprotein Ib platelet subunit alpha): ISO PMID:12185480
- Inf2 (inverted formin 2): ISO from ClinVar PMID:29127259
- Alms1 (ALMS1, centrosome and basal body associated protein): ISO from ClinVar PMID:28492532
- Tgfb1 (transforming growth factor, beta 1): ISO from CTD PMID:10515446
- Nck2 (NCK adaptor protein 2): ISO from CTD PMID:19443634
- Agxt (alanine--glyoxylate aminotransferase): ISO from ClinVar PMID:29127259
- Umod (uromodulin): ISO from ClinVar PMID:25741868
- Edn1 (endothelin 1): ISO from CTD PMID:34783119
- Cfi (complement factor I): disease progression, ISO PMID:9745775
- Podxl (podocalyxin-like): ISO from ClinVar PMID:25741868
- Lamb2 (laminin subunit beta 2): ISO from ClinVar PMID:15367484
- Nos1 (nitric oxide synthase 1): IEP PMID:12853118
- Gpx4 (glutathione peroxidase 4): ISO PMID:20685819
- Sod2 (superoxide dismutase 2): ISO from CTD PMID:9152291; ISO PMID:9152291
- Eng (endoglin): ISO from ClinVar PMID:17576681

Genes annotated directly: ISO from ClinVar (5):
- Ren (renin)
- Arhgap24 (Rho GTPase activating protein 24)
- Runx2 (RUNX family transcription factor 2)
- Pax2 (paired box 2)
- Lmx1b (LIM homeobox transcription factor 1 beta)

Further genes annotated to more specific terms (33):
Alg1 Anxa5 Axdnd1 Bmp7 Ccl11 Cdkn1a Coq8b Ctns Daam2 Dgke Dicer1 Dkc1 Emp2 Il13 Il17a Kank2 Kirrel1 Kirrel2 Lgals1 Magi2 Mmp1 Nos1ap Nup107 Nup133 Nup160
Nup205 Nup85 Ppp2r5d Ptpro Sgpl1 Spink1 Stat6 Xpo5
